Set: PMC7689163-mmc4.xlsx-Cluster1vs2-NR3C1 NS NR3C1
Species: Homo sapiens
Database: Enrichr library Rummagene transcription factors
Study: PMC7689163
Set type: gene sets mined from supplementary tables of open-access papers
Resource: https://rummagene.com/

Genes (30):
- SAP30BP (SAP30 binding protein)
- CKS1B (CDC28 protein kinase regulatory subunit 1B)
- WDR31 (WD repeat domain 31)
- TRAF3 (TNF receptor associated factor 3)
- ZNF346 (zinc finger protein 346)
- BTG1 (BTG anti-proliferation factor 1)
- MKNK2 (MAPK interacting serine/threonine kinase 2)
- TNFRSF12A (TNF receptor superfamily member 12A)
- G6PD (glucose-6-phosphate dehydrogenase)
- IER2 (immediate early response 2)
- DEGS1 (delta 4-desaturase, sphingolipid 1)
- NMT1 (N-myristoyltransferase 1)
- ATXN1 (ataxin 1)
- TIPARP (TCDD inducible poly(ADP-ribose) polymerase)
- PPP1R15A (protein phosphatase 1 regulatory subunit 15A)
- ZNF704 (zinc finger protein 704)
- ST3GAL3 (ST3 beta-galactoside alpha-2,3-sialyltransferase 3)
- PPP2R1B (protein phosphatase 2 scaffold subunit Abeta)
- MTHFD1 (methylenetetrahydrofolate dehydrogenase, cyclohydrolase and formyltetrahydrofolate synthetase 1)
- ATG4B (autophagy related 4B cysteine peptidase)
- PIGR (polymeric immunoglobulin receptor)
- GRIN2C (glutamate ionotropic receptor NMDA type subunit 2C)
- PPP1R21 (protein phosphatase 1 regulatory subunit 21)
- BCL2L2 (BCL2 like 2)
- BIN1 (bridging integrator 1)
- BCL6 (BCL6 transcription repressor)
- H6PD (hexose-6-phosphate dehydrogenase/glucose 1-dehydrogenase)
- CDC42EP3 (CDC42 effector protein 3)
- TNFRSF21 (TNF receptor superfamily member 21)
- BCKDHA (branched chain keto acid dehydrogenase E1 subunit alpha)
